drug-induced liver injury; graft vs host disease; inflammation; leukemia; liver diseases
Homo sapiens, Harmonizome dataset GAD Gene-Disease Associations

disease cluster belonging to disease group unknown (Genetic Association Database)

Set type: disease
Association: gene-disease associations curated from genetic association studies
Measurement: genetic association by data aggregation from genome-wide association and other genetic association studies

Genes (7):
VDR, CYP2B6, GSTT1, MTHFR, GSTM1, GSTP1, ABCB1
